Relations of Homo sapiens TAS2R38 in MSigDB transcription factor motif sets, through Pathway Commons

TAS2R38 has its expression controlled by TCF3.